microRNA set: negative regulation of transforming growth factor beta production
Species: Homo sapiens
Database: miEAA, miRPathDB GO Biological process mature

microRNAs (6):
hsa-miR-15b-5p, hsa-miR-6076, hsa-miR-6758-5p, hsa-miR-6797-3p, hsa-miR-6856-5p, hsa-miR-891b
